microRNA set: Highly expressed in Osteoblast
Species: Rattus norvegicus
Database: miEAA, Cellular miRNAome Highly expressed mature

microRNAs (11):
rno-miR-92a-3p, rno-let-7f-5p, rno-miR-143-3p, rno-miR-10b-5p, rno-miR-100-5p, rno-miR-99b-5p, rno-miR-22-3p, rno-miR-27a-3p, rno-miR-21-5p, rno-miR-191a-5p, rno-let-7c-5p
